# PMC8767007-Table 1.XLSX-DOWN CVD-GSE48060

Organism: Homo sapiens
Source: Enrichr library Rummagene signatures
Set type: gene sets mined from supplementary tables of open-access papers
Resource: https://rummagene.com/

Labelled down (12):
- SOCS3 (suppressor of cytokine signaling 3)
- ANXA3 (annexin A3)
- LY96 (lymphocyte antigen 96)
- MCEMP1 (mast cell expressed membrane protein 1)
- ADM (adrenomedullin)
- SLPI (secretory leukocyte peptidase inhibitor)
- HCAR2 (hydroxycarboxylic acid receptor 2)
- HCAR3 (hydroxycarboxylic acid receptor 3)
- DSC2 (desmocollin 2)
- NAMPT (nicotinamide phosphoribosyltransferase)
- RPS11 (ribosomal protein S11)
- TMEFF2 (transmembrane protein with EGF like and two follistatin like domains 2)

Study: PMC8767007, GSE48060
